# response to hexose

Organism: Homo sapiens
Source: Harmonizome dataset GO Biological Process Annotations 2023
Set type: biological process
Association: gene-biological process associations from curated gene annotations
Measurement: association by literature curation

Any process that results in a change in state or activity of a cell or an organism (in terms of movement, secretion, enzyme production, gene expression, etc.) as a result of a hexose stimulus. (Gene Ontology, GO_0009746)

Genes (25):
- ADIPOQ (adiponectin, C1Q and collagen domain containing)
- APOA2 (apolipoprotein A2)
- EIF2B1 (eukaryotic translation initiation factor 2B subunit alpha)
- EIF2B2 (eukaryotic translation initiation factor 2B subunit beta)
- EIF2B3 (eukaryotic translation initiation factor 2B subunit gamma)
- EIF2B4 (eukaryotic translation initiation factor 2B subunit delta)
- EIF2B5 (eukaryotic translation initiation factor 2B subunit epsilon)
- GCKR (glucokinase regulator)
- GPLD1 (glycosylphosphatidylinositol specific phospholipase D1)
- GYS2 (glycogen synthase 2)
- HNF4A (hepatocyte nuclear factor 4 alpha)
- IRS2 (insulin receptor substrate 2)
- KHK (ketohexokinase)
- KLRG1 (killer cell lectin like receptor G1)
- LCP1 (lymphocyte cytosolic protein 1)
- NEUROD1 (neuronal differentiation 1)
- PFKL (phosphofructokinase, liver type)
- SELENOS (selenoprotein S)
- SELENOT (selenoprotein T)
- SLC2A5 (solute carrier family 2 member 5)
- SLC30A8 (solute carrier family 30 member 8)
- TCF7L2 (transcription factor 7 like 2)
- THBS1 (thrombospondin 1)
- VAMP2 (vesicle associated membrane protein 2)
- ZBED3 (zinc finger BED-type containing 3)

Link: http://amigo.geneontology.org/amigo/term/GO_0009746
